Set: fgf3
Organism: Homo sapiens
Source: Harmonizome dataset GeneRIF Biological Term Annotations
Set type: biological term
Association: gene-biological term associations from literature-supported statements describing functions of genes
Measurement: association by literature curation
fibroblast growth factor 3. The protein encoded by this gene is a member of the fibroblast growth factor (FGF) family. FGF family members possess broad mitogenic and cell survival activities and are involved in a variety of biological processes including embryonic development, cell growth, morphogenesis, tissue repair, tumor growth and invasion. This gene was identified by its similarity with mouse fgf3/int-2, a proto-oncogene activated in virally induced mammary tumors in the mouse. Frequent amplification of this gene has been found in human tumors, which may be important for neoplastic transformation and tumor progression. Studies of the similar genes in mouse and chicken suggested the role in inner ear formation. [provided by RefSeq, Jul 2008] (NCBI Entrez Gene Database, 2248)

Genes (9):
- FGF3 (fibroblast growth factor 3)
- FGF18 (fibroblast growth factor 18)
- MIR31 (microRNA 31)
- FGF10 (fibroblast growth factor 10)
- RPS2 (ribosomal protein S2)
- FGF4 (fibroblast growth factor 4)
- FGFR1 (fibroblast growth factor receptor 1)
- FGF7 (fibroblast growth factor 7)
- FADD (Fas associated via death domain)
